GO term: tRNA methyltransferase complex
Species: Bos taurus
Database: Gene Ontology annotations
Description: A multimeric protein complex involved in the methylation of specific nucleotides in tRNA.
Identifier: GO:0043527
Parent terms: is a methyltransferase complex
Child terms with annotated genes: tRNA (m1A) methyltransferase complex (3); tRNA (m2G10) methyltransferase complex (2); tRNA (m7G46) methyltransferase complex (2)
Aspect: cellular component
Evidence codes: IBA biological aspect of ancestor; IDA direct assay; IEA electronic annotation

Genes annotated directly (3):
- THUMPD2 (THUMP domain containing 2): part of, IDA PMID:37283053; IEA
- WDR4 (WD repeat domain 4): part of, IBA
- METTL1 (methyltransferase 1, tRNA methylguanosine): part of, IBA

Genes annotated directly: part of, IEA (5):
- SARS1 (seryl-tRNA synthetase 1)
- THUMPD3 (THUMP domain containing 3)
- HSD17B10 (hydroxysteroid 17-beta dehydrogenase 10)
- TRMT11 (tRNA methyltransferase 11 homolog)
- TRMT10C (tRNA methyltransferase 10C, mitochondrial RNase P subunit)

Further genes annotated to more specific terms (4):
- TRMT6 (tRNA methyltransferase 6 non-catalytic subunit)
- TRMT61A (tRNA methyltransferase 61A)
- TRMT61B (tRNA methyltransferase 61B)
- TRMT112 (tRNA methyltransferase activator subunit 11-2)
